calcium ion regulated lysosome exocytosis
Homo sapiens, Gene Ontology annotations

The process of secretion by a cell that results in the release of intracellular molecules contained within a lysosome by fusion of the vesicle with the plasma membrane of a cell, induced by a rise in cytosolic calcium-ion levels.

Identifier: GO:1990927
Parent terms: is a calcium-ion regulated exocytosis
Aspect: biological process
Evidence codes: IEA electronic annotation; IMP mutant phenotype; ISS sequence or structural similarity

Genes annotated directly (3):
- SYT7 (synaptotagmin 7): involved in, ISS; IEA
- ARL8B (ARF like GTPase 8B): involved in, IMP PMID:29592961
- SYT11 (synaptotagmin 11): involved in, ISS (occurs in astrocyte; part of plasma membrane repair); IEA
